Organism: Homo sapiens
Source: Enrichr library Orphanet Augmented 2021
Set type: genes associated with a disease
Resource: http://www.orphadata.org/

Genes (101):
- LRRTM1 (leucine rich repeat transmembrane neuronal 1)
- VSTM2A (V-set and transmembrane domain containing 2A)
- ANK2 (ankyrin 2)
- DGKI (diacylglycerol kinase iota)
- TMEM132B (transmembrane protein 132B)
- ATP1A2 (ATPase Na+/K+ transporting subunit alpha 2)
- SORCS3 (sortilin related VPS10 domain containing receptor 3)
- PTPRT (protein tyrosine phosphatase receptor type T)
- GALNT17 (polypeptide N-acetylgalactosaminyltransferase 17)
- OLFM3 (olfactomedin 3)
- LRRTM3 (leucine rich repeat transmembrane neuronal 3)
- NTRK2 (neurotrophic receptor tyrosine kinase 2)
- GRM3 (glutamate metabotropic receptor 3)
- CTNNA2 (catenin alpha 2)
- DLG2 (discs large MAGUK scaffold protein 2)
- GRIA1 (glutamate ionotropic receptor AMPA type subunit 1)
- RBFOX1 (RNA binding fox-1 homolog 1)
- SCN2A (sodium voltage-gated channel alpha subunit 2)
- SYNPR (synaptoporin)
- LRRC4C (leucine rich repeat containing 4C)
- ADCYAP1R1 (ADCYAP receptor type I)
- CA10 (carbonic anhydrase 10 (inactive))
- DPP6 (dipeptidyl peptidase like 6)
- CADPS (calcium dependent secretion activator)
- GAD2 (glutamate decarboxylase 2)
- NRXN1 (neurexin 1)
- TCEAL5 (transcription elongation factor A like 5)
- NTRK3 (neurotrophic receptor tyrosine kinase 3)
- KCNA1 (potassium voltage-gated channel subfamily A member 1)
- GABRB1 (gamma-aminobutyric acid type A receptor subunit beta1)
- SLITRK1 (SLIT and NTRK like family member 1)
- BRINP1 (BMP/retinoic acid inducible neural specific 1)
- TCEAL6 (transcription elongation factor A like 6)
- CDH22 (cadherin 22)
- STMN4 (stathmin 4)
- SHISA6 (shisa family member 6)
- CADM3 (cell adhesion molecule 3)
- LRRC3B (leucine rich repeat containing 3B)
- NPAS3 (neuronal PAS domain protein 3)
- NFASC (neurofascin)
- AMER2 (APC membrane recruitment protein 2)
- GRIA2 (glutamate ionotropic receptor AMPA type subunit 2)
- C11orf87 (chromosome 11 open reading frame 87)
- FRMPD4 (FERM and PDZ domain containing 4)
- CTNND2 (catenin delta 2)
- SLC17A6 (solute carrier family 17 member 6)
- GRIA4 (glutamate ionotropic receptor AMPA type subunit 4)
- ADCY8 (adenylate cyclase 8)
- MMD2 (monocyte to macrophage differentiation associated 2)
- KCNIP1 (potassium voltage-gated channel interacting protein 1)
- ASTN1 (astrotactin 1)
- GRIN2A (glutamate ionotropic receptor NMDA type subunit 2A)
- ADGRB3 (adhesion G protein-coupled receptor B3)
- GABRB2 (gamma-aminobutyric acid type A receptor subunit beta2)
- PTPRZ1 (protein tyrosine phosphatase receptor type Z1)
- FAM135B (family with sequence similarity 135 member B)
- LSAMP (limbic system associated membrane protein)
- UNC5D (unc-5 netrin receptor D)
- CLVS2 (clavesin 2)
- TRPM3 (transient receptor potential cation channel subfamily M member 3)
- GRID2 (glutamate ionotropic receptor delta type subunit 2)
- WSCD2 (WSC domain sialate O sulfotransferase 2)
- MAGI2 (membrane associated guanylate kinase, WW and PDZ domain containing 2)
- ADGRA1 (adhesion G protein-coupled receptor A1)
- CAMK2A (calcium/calmodulin dependent protein kinase II alpha)
- STMN2 (stathmin 2)
- GABRG2 (gamma-aminobutyric acid type A receptor subunit gamma2)
- AQP4 (aquaporin 4)
- CSMD2 (CUB and Sushi multiple domains 2)
- GRM1 (glutamate metabotropic receptor 1)
- DLGAP1 (DLG associated protein 1)
- CNTN2 (contactin 2)
- FAT3 (FAT atypical cadherin 3)
- KCND2 (potassium voltage-gated channel subfamily D member 2)
- SPHKAP (SPHK1 interactor, AKAP domain containing)
- GABRG1 (gamma-aminobutyric acid type A receptor subunit gamma1)
- ST8SIA3 (ST8 alpha-N-acetyl-neuraminide alpha-2,8-sialyltransferase 3)
- RGS7BP (regulator of G protein signaling 7 binding protein)
- NCAN (neurocan)
- GRM5 (glutamate metabotropic receptor 5)
- ELAVL3 (ELAV like RNA binding protein 3)
- PAK3 (p21 (RAC1) activated kinase 3)
- NSG2 (neuronal vesicle trafficking associated 2)
- TCEAL2 (transcription elongation factor A like 2)
- GRIA3 (glutamate ionotropic receptor AMPA type subunit 3)
- GRIN2B (glutamate ionotropic receptor NMDA type subunit 2B)
- GABRA1 (gamma-aminobutyric acid type A receptor subunit alpha1)
- PTPN5 (protein tyrosine phosphatase non-receptor type 5)
- CSRNP3 (cysteine and serine rich nuclear protein 3)
- PAK5 (p21 (RAC1) activated kinase 5)
- ASIC2 (acid sensing ion channel subunit 2)
- CELF4 (CUGBP Elav-like family member 4)
- MAPK10 (mitogen-activated protein kinase 10)
- LRFN5 (leucine rich repeat and fibronectin type III domain containing 5)
- LMO3 (LIM domain only 3)
- HTR5A (5-hydroxytryptamine receptor 5A)
- OPCML (opioid binding protein/cell adhesion molecule like)
- SLC6A1 (solute carrier family 6 member 1)
- PLP1 (proteolipid protein 1)
- GAP43 (growth associated protein 43)
- TMEM196 (transmembrane protein 196)

Gene list: Landau-Kleffner syndrome ORPHA:98818
